# mesendoderm development

Organism: Danio rerio
Source: Gene Ontology annotations
Aspect: biological process
Evidence codes: IDA direct assay; IGI genetic interaction; IMP mutant phenotype

The process whose specific outcome is the progression of the mesendoderm over time, from its formation to the mature structure. In animal embryos, mesendoderm development gives rise to both mesoderm and endoderm tissues.

Genes annotated directly (7):
- eomesa (eomesodermin homolog a): acts upstream of or within, IGI with ZFIN:ZDB-GENO-111207-2 PMID:21637786
- foxh1 (forkhead box H1): acts upstream of or within, IGI with eomesa, ZFIN:ZDB-GENO-111207-2 PMID:21637786
- net1 (neuroepithelial cell transforming 1): acts upstream of or within, IMP PMID:28778986
- osr1 (odd-skipped related transcription factor 1): acts upstream of or within, IMP PMID:18787069
- pitx2 (paired-like homeodomain 2): acts upstream of or within, IDA PMID:10662647
- rasl11b (RAS-like, family 11, member B): acts upstream of or within, IGI with ZFIN:ZDB-GENO-980202-989, ZFIN:ZDB-MRPHLNO-080703-2 PMID:18197245
- tdgf1 (teratocarcinoma-derived growth factor 1): acts upstream of or within, IGI with ZFIN:ZDB-GENO-980202-989, ZFIN:ZDB-MRPHLNO-080703-2 PMID:18197245

Further genes annotated to more specific terms (4):
- apela (apelin receptor early endogenous ligand)
- apln (apelin)
- cdh1 (cadherin 1, type 1, E-cadherin (epithelial))
- mapkap1 (MAPK associated protein 1)

Identifier: GO:0048382
Parent terms: is a anatomical structure development; part of endoderm development; part of mesoderm development
Child terms with annotated genes: mesendoderm migration (4)
